Organism: Homo sapiens
Source: miEAA, NPInter mature

microRNAs (2):
hsa-miR-146b-5p, hsa-miR-185-3p

microRNA set: CENPU
